Organism: Homo sapiens
Source: Rat Genome Database disease ontology annotations
Evidence codes: IAGP association of genotype and phenotype

Genes annotated directly (1):
- VRK1 (VRK serine/threonine kinase 1): IAGP from ClinVar; IAGP from OMIM; IAGP from ClinVar PMID:16199547; 7 more

Disease: pontocerebellar hypoplasia type 1A
A pontocerebellar hypoplasia that is characterized by central and peripheral motor dysfunction, hypotonia, spasticity and failure to thrive, has material basis in homozygous or compound heterozygous mutation in the VRK1 gene.
Identifier: DOID:0060265
Synonyms: PCH1A; pontocerebellar hypoplasia with anterior horn cell disease; pontocerebellar hypoplasia with infantile spinal muscular atrophy
Parent terms: is a autosomal recessive disease; is a pontocerebellar hypoplasia type 1
